Disease: pontocerebellar hypoplasia type 3
Species: Rattus norvegicus
Database: Rat Genome Database disease ontology annotations
Description: A pontocerebellar hypoplasia that is characterized by progressive microcephaly, hypotonia, dysmorphic features, profound intellectual disability and seizure, has material basis in autosomal recessive inheritance of mutation in the PCLO gene.
Identifier: DOID:0060272
Synonyms: cerebellar atrophy with progressive microcephaly; CLAM; PCH3; PCH with optic atrophy
Parent terms: is a pontocerebellar hypoplasia
Evidence codes: ISO sequence orthology

Genes annotated directly (1):
- Pclo (piccolo (presynaptic cytomatrix protein)): ISO from CTD; ISO from OMIM; ISO from ClinVar PMID:25741868
